Organism: Homo sapiens
Source: Rat Genome Database disease ontology annotations
Evidence codes: ISO sequence orthology

Genes annotated directly (6):
- IFNG (interferon gamma): ISO PMID:26853540
- CD86 (CD86 molecule): ISO PMID:16272336
- MMP9 (matrix metallopeptidase 9): ISO PMID:17202364
- CXCL2 (C-X-C motif chemokine ligand 2): ISO PMID:21277990
- IL23A (interleukin 23 subunit alpha): ISO PMID:25296161
- IL17A (interleukin 17A): ISO PMID:20585449

Further genes annotated to more specific terms (1):
- IDO1 (indoleamine 2,3-dioxygenase 1)

Disease: tularemia
A primary bacterial infectious disease that has material basis in Francisella tularensis, which is transmitted by dog tick bite (Dermacentor variabilis), transmitted by deer flies (Chrysops sp) or transmitted by contact with infected animal tissues.
Identifier: DOID:2123
Synonyms: Francisella tularensis infection; tularemias
Parent terms: is a primary bacterial infectious disease; is a Gram-Negative Bacterial Infections
Child terms with annotated genes: pneumonic tularemia (1)
